Kinase: BUB1 (BUB1 mitotic checkpoint serine/threonine kinase)
Organism: Homo sapiens
Source: KEA3, HIPPIE library
Content: binding partners from HIPPIE

Interacting proteins (107):
TMEFF1 PPP2CB NDEL1 TAOK1 NUF2 STX17 IGFBP3 XPA NSL1 KIF26B FANCC RRP1B FRAT2 FBP1 ARIH2 TGFB1 SNW1 HPS5 MIS12 MAPK3 RAE1 ACOT8 AP4B1 CORO2A HDAC1
CDC16 ZW10 BUB1B MAP2K1 TP53BP1 PLK1 TDRD7 CRK NDC80 NCAPH2 CDK1 ALDOB RBPMS BRINP3 CDK2 SMAD1 SEC61B HSD17B3 CDK8 NANS TBC1D2 CDC14B RASA1 UBR5 HEMGN
RPS6KA3 PLEC PMF1 SEH1L FBXO7 AP2B1 ZNF189 TSTD2 RPS6KA2 AKT1 LEF1 AOPEP HSF1 SFRP2 KNL1 PPP2R1A ANP32B MAD2L1 CARF TMOD1 SFRP4 APC SVIL TEX264 MLF1
DVL1 SHC1 SPC24 CTSV DNA2 CDC20 DSN1 BPTF ZNF510 AP3B1 CENPE NXF1 AAVS1 PPP3R2 CCNA2 ZWINT GALNT12 CDC5L SPC25 PPP1CC AP1B1 RDH12 MYC FBP2 MSANTD3
BAAT BUB3 MAD2L2 BUB1 CYLC2 RPS6KA6 RABL6
